Set: PIK3CA human kinase ARCHS4 coexpression
Species: Homo sapiens
Database: Enrichr library ARCHS4 Kinases Coexp
Set type: genes whose expression correlates most with the named gene across public RNA-seq samples
Resource: http://amp.pharm.mssm.edu/archs4

Genes (299):
TBCEL, MAP3K2, AGO4, PURB, RALGAPB, DICER1, LNPEP, PCGF5, NIPBL, KRIT1, APAF1, SLC12A6, TRAPPC10, JAK2, NR2C2, KAT6A, ASH1L, DIP2B, AHNAK, SP3, DOCK2, RICTOR, GSK3B, AFF4, ATP8A1,
SECISBP2L, SLMAP, TAB3, AKAP11, MDGA2, PARP14, ESYT2, CEP120, ARAP2, ZNF41, WAC, MED13, MON2, ITSN2, CEP192, TLN1, MACF1, ATG2B, CPD, EPS15, NR3C1, RB1CC1, HIPK1, ZDBF2, KDM7A,
KIF13A, SLK, CCDC85A, CAST, THAP12, CAMSAP2, CHD1, TMEM170B, UBR3, PICALM, ZBTB1, SPOPL, PIK3R1, DST, NSD3, EFR3A, NIBAN1, SSH2, FOXN2, TENT2, WDR26, MAP3K5, MAP3K1, AP000769.1, RLIM,
CDC42BPA, USP12, HERC1, SNX18, NFKBIZ, SLFN5, CDK13, SAMD9L, ETS1, VPS13B, WIPF1, TRIP12, MEGF9, CDKN1B, ZYG11B, GAB2, SNRK, XRN1, GVINP1, ZZEF1, TLR1, NUFIP2, SYNE3, ATP2B1, MKLN1,
CDC50A, USP24, NFAT5, KDM3A, DOCK10, MAPK1, SCAF8, BMPR2, PDS5A, PIKFYVE, SORL1, JAK1, SIK3, TGFBR2, FGL2, SUMO2P14, MED13L, OSBPL8, PTBP3, USP34, RIC1, FBXL3, STK4, ICE1, CPEB2,
LPIN2, IGF2R, SYNE1, RBL2, FHIP2A, AGFG1, KLF9, ZBTB38, NCOA2, USP15, RORA, MAP3K3, OPA1, APOL6, MCL1, SMARCA2, ANO6, DPYD, PHF20L1, LYST, MTPN, JMJD1C, ZNF800, FEM1B, TRAK2,
PANK3, TNPO1, SPTBN1, PPP3R1, SLC4A7, DENND4C, SH3GLB1, SPG11, BACH1, CEP350, ACAP2, DOCK8, ZNF407, ARHGEF12, KLF13, TLR4, XYLT1, IQGAP1, ERBIN, DENND5A, TOP2B, ELK4, UHMK1, PHF3, MBNL1,
TRANK1, BTAF1, BRAF, TPT1, RASA1, CPEB4, FAM107B, AC013264.1, DENND4A, OTUD4, MTMR10, AHCTF1, HECTD1, DYRK1A, MIB1, CAB39, EPG5, LRRK2, AC092881.1, SMG1, TASOR, RAPGEF6, DMXL1, PCNX1, ANKRD13A,
KDM2A, RASSF2, DDX6, PTPRJ, DDX17, AKAP13, SOS2, ATXN1, PTPRC, FGF7, DDX3X, SF3B1, BRWD1, NEK7, HELZ, SYNJ1, CFLAR, PPM1A, PPP4R2, MORC3, DENND11, VPS13C, FOXN3, ATP11B, KPNA4,
WASHC4, CDK17, HECA, VPS13D, STRN, RANBP2, NCOA1, PLEKHA2, EXOC8, PLXNC1, UBQLN1, TACC1, WNK1, TNKS2, ADD3, ARFGEF2, FAM13B, RP11-488L18.4, MALT1, LRRC37A15P, ASXL2, UBR5, PPP1R15B, TAOK1, SACS,
HIVEP2, SETX, NOTCH2, ZFP91, ANKRD28, KMT2C, CREBRF, GNA13, DNAJC13, ATXN1L, NR1D2, RNF169, HAPSTR1, OGFRL1, RELCH, DMXL2, DOCK11, PTPN11, GABPA, ACTR3, AGTPBP1, VCPIP1, PPP4R3A, KLF3, ACTR2,
ARFGEF1, WDFY3, LTN1, VPS13A, CCDC39, IL6ST, FNDC3B, PTAR1, MARF1, ATP13A3, FRYL, KAT2B, UTRN, ATM, RESF1, MYCBP2, SMCHD1, OGT, AFTPH, BIRC6, CYLD, PELI1, PPTC7, ZC3H11A
